SLC35G1 (Homo sapiens): relations recorded in curated interaction databases

SLC35G1 interacts with AGGF1 (BioGRID) [PMID 33961781]; ANKRD44 (BioGRID) [PMID 33961781]; APC (BioGRID) [PMID 33961781]; BRAT1 (BioGRID) [PMID 33961781]; CYLD (BioGRID) [PMID 31067453]; EBP (IntAct/BioGRID) [PMID 32296183]; ELAVL1 (BioGRID) [PMID 19322201]; FAM210B (IntAct/BioGRID) [PMID 32296183]; FYCO1 (BioGRID) [PMID 33961781]; GEMIN5 (BioGRID) [PMID 33961781]; GLMN (BioGRID) [PMID 33961781]; HDAC6 (BioGRID) [PMID 33961781]; LDAF1 (BioGRID) [PMID 33961781]; NES (BioGRID) [PMID 33961781]; PACSIN2 (BioGRID) [PMID 33961781]; PRKCI (IntAct/BioGRID) [PMID 31980649]; PRKCZ (IntAct/BioGRID) [PMID 31980649]; RIGI (BioGRID) [PMID 32513696]; RNF213 (BioGRID) [PMID 33961781]; SCYL1 (BioGRID) [PMID 33961781]; SEC23IP (BioGRID) [PMID 33961781]; SETD2 (BioGRID) [PMID 33961781]; SLC18A1 (IntAct/BioGRID) [PMID 32296183]; SMARCA2 (BioGRID) [PMID 31753913]; SUPT5H (BioGRID) [PMID 33961781].
SLC35G1 interacts with SUPT6H (BioGRID) [PMID 33961781]; TMEM14B (IntAct/BioGRID) [PMID 32296183]; TMEM237 (IntAct/BioGRID) [PMID 32296183]; TNKS1BP1 (BioGRID) [PMID 33961781]; USP24 (BioGRID) [PMID 33961781]; WDHD1 (BioGRID) [PMID 33961781]; YIPF1 (IntAct/BioGRID) [PMID 32296183].